# PMC10363146-41598 2023 38681 MOESM1 ESM.pdf-344-DDR2 DDR2

Organism: Homo sapiens
Source: Enrichr library Rummagene kinases
Set type: gene sets mined from supplementary tables of open-access papers
Resource: https://rummagene.com/

Genes (35):
- BIRC3 (baculoviral IAP repeat containing 3)
- USP41P (ubiquitin specific peptidase 41, pseudogene)
- ADAP2 (ArfGAP with dual PH domains 2)
- VSIG4 (V-set and immunoglobulin domain containing 4)
- PDGFRB (platelet derived growth factor receptor beta)
- UBN1 (ubinuclein 1)
- RBM17 (RNA binding motif protein 17)
- CTXN2 (cortexin 2)
- TERF2 (telomeric repeat binding factor 2)
- ITGB1BP2 (integrin subunit beta 1 binding protein 2)
- DNAH12 (dynein axonemal heavy chain 12)
- OR2W3 (olfactory receptor family 2 subfamily W member 3)
- LILRA4 (leukocyte immunoglobulin like receptor A4)
- LCP2 (lymphocyte cytosolic protein 2)
- DCHS1 (dachsous cadherin-related 1)
- RASSF1 (Ras association domain family member 1)
- UGDH (UDP-glucose 6-dehydrogenase)
- LILRB5 (leukocyte immunoglobulin like receptor B5)
- MATN1 (matrilin 1)
- CCL23 (C-C motif chemokine ligand 23)
- CCL15 (C-C motif chemokine ligand 15)
- LILRA1 (leukocyte immunoglobulin like receptor A1)
- TANGO6 (transport and golgi organization 6 homolog)
- TRAF1 (TNF receptor associated factor 1)
- PSMD1 (proteasome 26S subunit, non-ATPase 1)
- CD86 (CD86 molecule)
- USP18 (ubiquitin specific peptidase 18)
- LILRA2 (leukocyte immunoglobulin like receptor A2)
- TBXAS1 (thromboxane A synthase 1)
- LILRA6 (leukocyte immunoglobulin like receptor A6)
- LILRB2 (leukocyte immunoglobulin like receptor B2)
- KPNA2 (karyopherin subunit alpha 2)
- NDST2 (N-deacetylase and N-sulfotransferase 2)
- LILRA3 (leukocyte immunoglobulin like receptor A3)
- LILRB1 (leukocyte immunoglobulin like receptor B1)

Study: PMC10363146
